MNK1
Homo sapiens, Harmonizome dataset Kinase Library Serine Threonine Kinome Atlas

MAP kinase interacting serine/threonine kinase 1. This gene encodes a Ser/Thr protein kinase that interacts with, and is activated by ERK1 and p38 mitogen-activated protein kinases, and thus may play a role in the response to environmental stress and cytokines. This kinase may also regulate transcription by phosphorylating eIF4E via interaction with the C-terminal region of eIF4G. Alternatively spliced transcript variants have been noted for this gene. [provided by RefSeq, Jan 2012] (NCBI Entrez Gene Database, 8569)

Set type: kinase
Association: substrate-kinase associations from high-thorughput phosphoproteomics data
Measurement: protein phosphorylation by PSPA

Genes (100):
MAP4K3, KIF2C, KAT5, EIF4G1, ATF1, TRA2A, DNTTIP1, IRS1, PDE3B, SCAF1, PLXNB1, LARP1, LEMD2, UBE2O, MAP4K2, RBM15B, NOLC1, OSBPL10, SETD2, PRDM2, SPN, CREB1, RASSF1, IL2RA, SSTR5,
KMT2A, PAK4, PAK6, PAK5, TACSTD2, SMCHD1, RASAL2, IRAG1, CASKIN2, FRMD4B, MTF2, LTBP1, P2RY2, PIGB, HEXIM1, ZBTB44, PPP1R10, TP53RK, PRICKLE3, FIGNL1, TOR4A, MYO7B, SOX9, SRSF2, CTDSPL2,
FHOD1, ANKRD33B, MIDEAS, CAMK2G, DUOX1, KNL1, TP53BP1, GRK7, HSD17B11, MAP3K11, RARG, ATRX, PHF2, AEBP2, GPATCH2, SYT6, CYTH2, DDA1, PYGO2, DOCK5, PPHLN1, CDCA2, INF2, CHERP, GABRB1,
GABRB3, NOP56, PIN1, LIMK2, KCNH2, SYTL1, FOXP3, CDC25B, CDC25A, RALA, TTF1, SF1, INCENP, LOC113230, RNF111, NOP2, APC, SRRM2, KCNK9, MARCKS, PITPNB, CLK3, PRP4K, BAG6, KCNK12
